Compound: WAY-341263
Species: Homo sapiens
Database: Probes & Drugs

Targets (5):
- HTT (huntingtin): biochemical pActivity 4.45
- KMT2A (lysine methyltransferase 2A): biochemical pActivity 4.4
- MAPT (microtubule associated protein tau): biochemical pActivity 4.82
- MEN1 (menin 1): biochemical pActivity 4.4
- NPSR1 (neuropeptide S receptor 1): biochemical pActivity 4.9
